# Tigecycline

Organism: Homo sapiens
Source: DSigDB
Evidence: text mining of abstracts

Genes named with it (7):
- SLC9A6 (solute carrier family 9 member A6): PMID 22155819, 22371294, 24455699, 22078154, 24725736, 20727722
- EFEMP2 (EGF-like fibulin extracellular matrix protein 2): PMID 20884158, 24927351, 21749455, 24327967, 22796889, 23434534
- SUMF2 (sulfatase modifying factor 2): PMID 20554571, 21654106, 22890192, 23070735, 23019191, 23313831
- ST11 (suppression of tumorigenicity 11 (pancreas)): PMID 23688521, 23070735, 22237458, 24657043, 23894478
- KSR1 (kinase suppressor of ras 1): PMID 23710070, 23657157, 20926196, 22958399, 22546761, 22122863
- VIM (vimentin): PMID 22370015, 23034326, 24465749, 21707312, 24908928
- REG3A (regenerating family member 3 alpha): PMID 23034326, 21835972, 24465749, 24908928, 24055218, 24055218
